Ptosis (part 1 of 3)
Homo sapiens, Human Phenotype Ontology gene annotations

The upper eyelid margin is positioned 3 mm or more lower than usual and covers the superior portion of the iris (objective); or, the upper lid margin obscures at least part of the pupil (subjective).

Identifier: HP:0000508
Synonyms: Blepharoptosis; Drooping upper eyelid; Eyelid ptosis; Palpebral ptosis
Parent terms: is a Abnormal eye physiology
Child terms with annotated genes: Bilateral ptosis (75); Horner syndrome (9); Unilateral ptosis (15); Progressive ptosis (7); Congenital ptosis (5)

Genes with this phenotype in their diseases (764):
- AARS1: Non-specific early-onset epileptic encephalopathy (ORPHA:442835, occasional)
- ABCD3: (OMIM:621446, 24/24)
- ABHD5: Neutral lipid storage disease with ichthyosis (ORPHA:98907, frequent)
- ACKR3: oculomotor-abducens synkinesis (OMIM:619215, 4/5)
- ACTA1: Typical nemaline myopathy (ORPHA:171436, occasional); Severe congenital nemaline myopathy (ORPHA:171430, occasional); Childhood-onset nemaline myopathy (ORPHA:171439, very rare)
- ACTB: Baraitser-Winter syndrome 1 (OMIM:243310); Baraitser-Winter cerebrofrontofacial syndrome (ORPHA:2995, very frequent)
- ACTG1: Baraitser-winter syndrome 2 (OMIM:614583, 8/8); Baraitser-Winter cerebrofrontofacial syndrome (ORPHA:2995, very frequent)
- ACTL6B: Non-specific early-onset epileptic encephalopathy (ORPHA:442835, occasional)
- ADA2: Diamond-Blackfan anemia (ORPHA:124, very rare)
- ADAMTS15: arthrogryposis, distal, type 12 (OMIM:620545, 1/5)
- ADAR: Aicardi-Goutières syndrome (ORPHA:51, occasional)
- ADNP: ADNP-related multiple congenital anomalies - intellectual disability - autism spectrum disorder (OMIM:615873, 1/10)
- ADPRS: neurodegeneration, childhood-onset, stress-induced, with variable ataxia and seizures (OMIM:618170, 1/11)
- AFF4 (ALF transcription elongation factor 4): Cognitive impairment-coarse facies-heart defects-obesity-pulmonary involvement-short stature-skeletal dysplasia syndrome (ORPHA:444077, occasional)
- AFG3L2: Early-onset spastic ataxia-myoclonic epilepsy-neuropathy syndrome (ORPHA:313772, frequent); Spinocerebellar ataxia type 28 (ORPHA:101109, frequent); spinocerebellar ataxia type 28 (OMIM:610246, 6/10); 1 more
- AGRN: congenital myasthenic syndrome 8 (OMIM:615120, 2/2)
- AHDC1: AHDC1-related intellectual disability - obstructive sleep apnea - mild dysmorphism syndrome (OMIM:615829, 14/41)
- AHI1 (Abelson helper integration site 1): Joubert syndrome with ocular anomaly (ORPHA:220493, occasional); Isolated Joubert syndrome (ORPHA:475, occasional); Joubert syndrome 3 (OMIM:608629)
- AIP: Prolactinoma (ORPHA:2965, occasional)
- AKT1: Proteus syndrome (ORPHA:744, occasional); Proteus syndrome (OMIM:176920)
- ALDH18A1: Autosomal dominant cutis laxa (ORPHA:90348, occasional)
- ALDH3A2: Sjögren-Larsson syndrome (ORPHA:816, very rare)
- ALDOA: glycogen storage disease due to aldolase A deficiency (OMIM:611881)
- ALG14: congenital myasthenic syndrome 15 (OMIM:616227, 1/7); Congenital myasthenic syndrome with glycosylation defect (ORPHA:353327, occasional)
- ALG2: Congenital myasthenic syndrome with glycosylation defect (ORPHA:353327, occasional)
- ALX1 (ALX homeobox 1): Frontonasal dysplasia-severe microphthalmia-severe facial clefting syndrome (ORPHA:306542, frequent)
- ALX3: Frontorhiny (ORPHA:391474, frequent); frontorhiny (OMIM:136760)
- AMOTL1: craniofaciocardiohepatic syndrome (OMIM:621192, 2/2)
- ANKLE2: microcephaly 16, primary, autosomal recessive (OMIM:616681, 1/2)
- ANKRD11: KBG syndrome (OMIM:148050, 6/7)
- ANO10: Adult-onset autosomal recessive cerebellar ataxia (ORPHA:284289, frequent)
- ANOS1: Kallmann syndrome (ORPHA:478, occasional)
- ANXA11: inclusion body myopathy and brain white matter abnormalities (OMIM:619733, 4/11)
- AP3B2: Non-specific early-onset epileptic encephalopathy (ORPHA:442835, occasional)
- APC: Cenani-Lenz syndrome (ORPHA:3258, occasional)
- ARHGEF2: neurodevelopmental disorder with midbrain and hindbrain malformations (OMIM:617523, 1/2)
- ARID1A (AT-rich interaction domain 1A): Coffin-Siris syndrome (ORPHA:1465, frequent); intellectual disability, autosomal dominant 14 (OMIM:614607, 1/1)
- ARID1B: Coffin-Siris syndrome (ORPHA:1465, frequent); Coffin-Siris syndrome 1 (OMIM:135900)
- ARID2: Coffin-Siris syndrome (ORPHA:1465, frequent)
- ARL13B: Isolated Joubert syndrome (ORPHA:475, occasional); Joubert syndrome 8 (OMIM:612291, 1/4)
- ARL3: Joubert syndrome 35 (OMIM:618161, 1/4); Isolated Joubert syndrome (ORPHA:475, occasional)
- ARL6: Bardet-Biedl syndrome 1 (OMIM:209900, 2/3)
- ARMC9: Joubert syndrome 30 (OMIM:617622, 7/10); Isolated Joubert syndrome (ORPHA:475, occasional)
- ARVCF: 22q11.2 deletion syndrome (ORPHA:567, frequent)
- ASCC3: intellectual developmental disorder, autosomal recessive 81 (OMIM:620700, 1/11)
- ASXL2: Shashi-Pena syndrome (OMIM:617190, 3/6)
- ATG7: spinocerebellar ataxia, autosomal recessive 31 (OMIM:619422, 2/11)
- ATP1A2: Non-specific early-onset epileptic encephalopathy (ORPHA:442835, occasional)
- ATP1A3: Non-specific early-onset epileptic encephalopathy (ORPHA:442835, occasional)
- ATP5F1A: Isolated ATP synthase deficiency (ORPHA:254913, occasional)
- ATP5F1D: Isolated ATP synthase deficiency (ORPHA:254913, occasional)
- ATP5F1E: Isolated ATP synthase deficiency (ORPHA:254913, occasional)
- ATP5MK: Isolated ATP synthase deficiency (ORPHA:254913, occasional)
- ATP5PO: Isolated ATP synthase deficiency (ORPHA:254913, occasional)
- ATP6V1A: Non-specific early-onset epileptic encephalopathy (ORPHA:442835, occasional)
- ATPAF2: Isolated ATP synthase deficiency (ORPHA:254913, occasional)
- ATRX: intellectual disability-hypotonic facies syndrome, X-linked, 1 (OMIM:309580)
- ATXN3: Machado-Joseph disease (OMIM:109150)
- ATXN7L3: Harel-Tora neurodevelopmental syndrome (OMIM:621377, 2/8)
- AUTS2: autism spectrum disorder due to AUTS2 deficiency (OMIM:615834, 10/23)
- B3GLCT: Peters plus syndrome (OMIM:261540)
- B9D1 (B9 domain containing 1): Isolated Joubert syndrome (ORPHA:475, occasional)
- B9D2: Meckel syndrome, type 10 (OMIM:614175); Isolated Joubert syndrome (ORPHA:475, occasional)
- BAP1: Kury-Isidor syndrome (OMIM:619762, 1/11)
- BBS1: Bardet-Biedl syndrome 1 (OMIM:209900, 2/3)
- BCAS3: Hengel-Maroofian-Schols syndrome (OMIM:619641, 2/15)
- BCL11A: 2p15p16.1 microdeletion syndrome (ORPHA:261349, very frequent)
- BCOR: Oculofaciocardiodental syndrome (ORPHA:2712, occasional); microphthalmia, syndromic 2 (OMIM:300166, 1/3); microphthalmia, syndromic 1 (OMIM:309800)
- BCS1L: mitochondrial complex III deficiency nuclear type 1 (OMIM:124000, 1/2)
- BDNF: WAGR syndrome (ORPHA:893, frequent)
- BIN1: myopathy, centronuclear, 2 (OMIM:255200); Autosomal dominant centronuclear myopathy (ORPHA:169189, frequent)
- BPTF: 17q24.2 microdeletion syndrome (ORPHA:529962, frequent)
- BRAF: Noonan syndrome with multiple lentigines (ORPHA:500, frequent); cardiofaciocutaneous syndrome 1 (OMIM:115150, 13/20); Noonan syndrome (ORPHA:648, very frequent); 2 more
- BRCA1: Fanconi anemia (ORPHA:84, occasional)
- BRCA2: Fanconi anemia (ORPHA:84, occasional)
- BRD4: Cornelia de Lange syndrome (ORPHA:199, frequent)
- BRIP1: Fanconi anemia (ORPHA:84, occasional)
- BRPF1: Distal deletion 3p syndrome (ORPHA:1620, very frequent)
- C1QBP: combined oxidative phosphorylation deficiency 33 (OMIM:617713, 2/4)
- CACNA1A: Non-specific early-onset epileptic encephalopathy (ORPHA:442835, occasional)
- CACNA1B: Non-specific early-onset epileptic encephalopathy (ORPHA:442835, occasional)
- CACNA2D1 (calcium voltage-gated channel auxiliary subunit alpha2delta 1): developmental and epileptic encephalopathy 110 (OMIM:620149, 1/2); Non-specific early-onset epileptic encephalopathy (ORPHA:442835, occasional)
- CAPRIN1: neurodevelopmental disorder with language impairment, autism, and attention deficit-hyperactivity disorder (OMIM:620782, 1/12)
- CBL: Noonan syndrome (ORPHA:648, very frequent); CBL-related disorder (OMIM:613563, 1/3)
- CBY1: Isolated Joubert syndrome (ORPHA:475, occasional)
- CC2D2A: Joubert syndrome with oculorenal defect (ORPHA:2318, frequent); Joubert syndrome with hepatic defect (ORPHA:1454, occasional)
- CCDC141 (coiled-coil domain containing 141): Kallmann syndrome (ORPHA:478, occasional)
- CCDC28B: Bardet-Biedl syndrome 1 (OMIM:209900, 2/3)
- CCDC47: trichohepatoneurodevelopmental syndrome (OMIM:618268, 4/4)
- CDC42 (cell division cycle 42): Takenouchi-Kosaki syndrome (OMIM:616737, 2/2); Takenouchi-Kosaki syndrome (ORPHA:487796, occasional)
- CDC42BPB (CDC42 binding protein kinase beta): Chilton-Okur-Chung neurodevelopmental syndrome (OMIM:619841, 3/26)
- CDH11: Teebi hypertelorism syndrome 2 (OMIM:619736, 5/19)
- CDH23 (cadherin related 23): Prolactinoma (ORPHA:2965, occasional); TSH-secreting pituitary adenoma (ORPHA:91347, occasional)
- CDK13: congenital heart defects, dysmorphic facial features, and intellectual developmental disorder (OMIM:617360, 1/7)
- CDK19: Non-specific early-onset epileptic encephalopathy (ORPHA:442835, occasional)
- CDK8: intellectual developmental disorder with hypotonia and behavioral abnormalities (OMIM:618748, 2/12)
- CELF2: Non-specific early-onset epileptic encephalopathy (ORPHA:442835, occasional)
- CEP104: Isolated Joubert syndrome (ORPHA:475, occasional)
- CEP120: Joubert syndrome with ocular anomaly (ORPHA:220493, occasional); Isolated Joubert syndrome (ORPHA:475, occasional)
- CEP290: Joubert syndrome 5 (OMIM:610188, 1/9); Joubert syndrome with oculorenal defect (ORPHA:2318, frequent)
- CEP41: Joubert syndrome with ocular anomaly (ORPHA:220493, occasional); Isolated Joubert syndrome (ORPHA:475, occasional)
- CFL2: Typical nemaline myopathy (ORPHA:171436, occasional)
- CHAT (choline O-acetyltransferase): congenital myasthenic syndrome 6 (OMIM:254210)
- CHCHD10: Frontotemporal dementia with motor neuron disease (ORPHA:275872, very rare); frontotemporal dementia and/or amyotrophic lateral sclerosis 2 (OMIM:615911, 1/8)
- CHD4: Sifrim-Hitz-Weiss syndrome (OMIM:617159)
- CHD7: CHARGE syndrome (ORPHA:138, frequent); CHARGE syndrome (OMIM:214800); Kallmann syndrome (ORPHA:478, occasional)
- CHD8: intellectual developmental disorder with autism and macrocephaly (OMIM:615032, 1/1)
- CHN1 (chimerin 1): Duane retraction syndrome (ORPHA:233, occasional)
- CHRNA1: myasthenic syndrome, congenital, 1B, fast-channel (OMIM:608930); myasthenic syndrome, congenital, 1A, slow-channel (OMIM:601462)
- CHRNB1: congenital myasthenic syndrome 2A (OMIM:616313, 1/1)
- CHRND: congenital myasthenic syndrome 3B (OMIM:616322, 1/1); congenital myasthenic syndrome 3A (OMIM:616321, 1/1); congenital myasthenic syndrome 3C (OMIM:616323, 1/1)
- CHRNE: congenital myasthenic syndrome 4C (OMIM:608931, 1/1); congenital myasthenic syndrome 4B (OMIM:616324); congenital myasthenic syndrome 4A (OMIM:605809)
- CHRNG: Autosomal recessive multiple pterygium syndrome (ORPHA:2990, frequent); autosomal recessive multiple pterygium syndrome (OMIM:265000, 2/2)
- CLTC: intellectual developmental disorder, autosomal dominant 56 (OMIM:617854, 1/12); Non-specific early-onset epileptic encephalopathy (ORPHA:442835, occasional)
- CNKSR2 (connector enhancer of kinase suppressor of Ras 2): Non-specific early-onset epileptic encephalopathy (ORPHA:442835, occasional)
- CNTNAP1: congenital hypomyelinating neuropathy 3 (OMIM:618186, 1/3)
- COA8: Non-progressive predominantly posterior cavitating leukoencephalopathy with peripheral neuropathy (ORPHA:436271, frequent)
- COL13A1: congenital myasthenic syndrome 19 (OMIM:616720, 3/3); Synaptic congenital myasthenic syndrome (ORPHA:98915, frequent)
- COL1A2: Cardiac-valvular Ehlers-Danlos syndrome (ORPHA:230851, frequent)
- COL25A1: Congenital fibrosis of extraocular muscles (ORPHA:45358, very frequent); fibrosis of extraocular muscles, congenital, 5 (OMIM:616219, 2/3)
- COL9A3: Stickler syndrome, type 6 (OMIM:620022, 1/3)
- COLEC10: 3MC syndrome 3 (OMIM:248340); 3MC syndrome (ORPHA:293843, very frequent)
- COLEC11: 3MC syndrome 2 (OMIM:265050, 10/10); 3MC syndrome (ORPHA:293843, very frequent)
- COLQ: Synaptic congenital myasthenic syndrome (ORPHA:98915, frequent); congenital myasthenic syndrome 5 (OMIM:603034, 1/6)
- COMT: 22q11.2 deletion syndrome (ORPHA:567, frequent)
- COQ2: multiple system atrophy (OMIM:146500)
- COQ8A: autosomal recessive ataxia due to ubiquinone deficiency (OMIM:612016, 1/2)
- COX10: mitochondrial complex IV deficiency, nuclear type 1 (OMIM:220110); mitochondrial complex IV deficiency, nuclear type 3 (OMIM:619046, 1/1)
- COX15: mitochondrial complex IV deficiency, nuclear type 1 (OMIM:220110)
- COX6B1: mitochondrial complex IV deficiency, nuclear type 1 (OMIM:220110)
- CPLANE1: Isolated Joubert syndrome (ORPHA:475, occasional)
- CPLX1: Wolf-Hirschhorn syndrome (OMIM:194190, frequent); Wolf-Hirschhorn syndrome (ORPHA:280, frequent)
- CREBBP: Menke-Hennekam syndrome 1 (OMIM:618332, 8/24); Rubinstein-Taybi syndrome due to CREBBP mutations (OMIM:180849); Rubinstein-Taybi syndrome due to CREBBP mutations (ORPHA:353277, frequent); 1 more
- CRELD1: Jeffries-Lakhani neurodevelopmental syndrome (OMIM:620771, 1/1)
- CSNK2A1: Okur-Chung neurodevelopmental syndrome (OMIM:617062, 1/5)
- CSPP1: Joubert syndrome 21 (OMIM:615636, 15/18); Isolated Joubert syndrome (ORPHA:475, occasional)
- CTBP1: Wolf-Hirschhorn syndrome (OMIM:194190, frequent); Wolf-Hirschhorn syndrome (ORPHA:280, frequent)
- CTCF (CCCTC-binding factor): CTCF-related neurodevelopmental disorder (OMIM:615502, 1/46)
- CYC1: mitochondrial complex III deficiency nuclear type 6 (OMIM:615453, 1/2)
- CYFIP2 (cytoplasmic FMR1 interacting protein 2): Non-specific early-onset epileptic encephalopathy (ORPHA:442835, occasional)
- DALRD3: Non-specific early-onset epileptic encephalopathy (ORPHA:442835, occasional)
- DARS2: Leukoencephalopathy with brain stem and spinal cord involvement-high lactate syndrome (ORPHA:137898, very rare)
- DBH: orthostatic hypotension 1 (OMIM:223360, 4/6)
- DCC: Kallmann syndrome (ORPHA:478, occasional)
- DCHS1 (dachsous cadherin-related 1): van Maldergem syndrome 1 (OMIM:601390)
- DDC: Aromatic L-amino acid decarboxylase deficiency (ORPHA:35708, occasional); aromatic L-amino acid decarboxylase deficiency (OMIM:608643, 5/11)
- DEPDC5: Non-specific early-onset epileptic encephalopathy (ORPHA:442835, occasional)
- DGUOK: autosomal recessive progressive external ophthalmoplegia with mitochondrial DNA deletions 4 (OMIM:617070, 2/6)
- DHCR7: Smith-Lemli-Opitz syndrome (ORPHA:818, frequent); Smith-Lemli-Opitz syndrome (OMIM:270400, 11/11)
- DHDDS: Non-specific early-onset epileptic encephalopathy (ORPHA:442835, occasional)
- DHX37: neurodevelopmental disorder with brain anomalies and with or without vertebral or cardiac anomalies (OMIM:618731, 1/5)
- DIS3L2: Perlman syndrome (ORPHA:2849, occasional)
- DLAT: pyruvate dehydrogenase E2 deficiency (OMIM:245348, 1/2)
- DNA2: mitochondrial DNA deletion syndrome with progressive myopathy (OMIM:615156, 3/4)
- DNM1: Non-specific early-onset epileptic encephalopathy (ORPHA:442835, occasional)
- DNM1L: Autosomal dominant optic atrophy, classic form (ORPHA:98673, occasional)
- DNM2: autosomal dominant centronuclear myopathy (OMIM:160150, 12/14); Autosomal dominant centronuclear myopathy (ORPHA:169189, frequent)
- DOK7: congenital myasthenic syndrome 10 (OMIM:254300, 13/19)
- DPAGT1: congenital myasthenic syndrome 13 (OMIM:614750, 1/5); Congenital myasthenic syndrome with glycosylation defect (ORPHA:353327, occasional)
- DPF2: Coffin-Siris syndrome (ORPHA:1465, frequent)
- DST (dystonin): congenital myopathy 29 (OMIM:621510, 2/2)
- DUSP6: Kallmann syndrome (ORPHA:478, occasional)
- DVL1: Autosomal dominant Robinow syndrome (ORPHA:3107, occasional)
- DVL3: Autosomal dominant Robinow syndrome (ORPHA:3107, occasional)
- EARS2: leukoencephalopathy-thalamus and brainstem anomalies-high lactate syndrome (OMIM:614924)
- ECEL1: distal arthrogryposis type 5D (OMIM:615065, 7/10)
- EDEM3: congenital disorder of glycosylation, type 2v (OMIM:619493, 2/12)
- EDN1: Auriculocondylar syndrome (ORPHA:137888, occasional)
- EDNRB: Waardenburg syndrome type 2 (ORPHA:895, occasional)
- EED: Cohen-Gibson syndrome (OMIM:617561)
- EEF1A2: Non-specific early-onset epileptic encephalopathy (ORPHA:442835, occasional)
- EFEMP1: cutis laxa, autosomal recessive, type 1d (OMIM:620780, 2/4)
- ELN: Autosomal dominant cutis laxa (ORPHA:90348, occasional)
- EMD: X-linked Emery-Dreifuss muscular dystrophy (ORPHA:98863, occasional)
- EMX2: Kallmann syndrome (ORPHA:478, occasional)
- EP300: Rubinstein-Taybi syndrome due to EP300 haploinsufficiency (ORPHA:353284, frequent); Rubinstein-Taybi syndrome due to CREBBP mutations (OMIM:180849)
- EPG5: Vici syndrome (OMIM:242840, 2/27)
- ERBB2: visceral neuropathy, familial, 2, autosomal recessive (OMIM:619465, 2/2)
- ERBB3: visceral neuropathy, familial, 1, autosomal recessive (OMIM:243180, 2/3)
- ERCC4: Fanconi anemia (ORPHA:84, occasional)
- ERI1: Hoxha-Aliu syndrome (OMIM:620662, 2/2)
- ESCO2: Juberg-Hayward syndrome (ORPHA:2319, occasional); Juberg-Hayward Syndrome (OMIM:216100)
- EXOC8 (exocyst complex component 8): neurodevelopmental disorder with microcephaly, seizures, and brain atrophy (OMIM:619076, 1/3)
- FAAP100: Fanconi anemia (ORPHA:84, occasional)
- FAM149B1: Joubert syndrome 36 (OMIM:618763, 4/4)
- FANCA: Fanconi anemia (ORPHA:84, occasional)
- FANCB: Fanconi anemia (ORPHA:84, occasional)
- FANCC: Fanconi anemia (ORPHA:84, occasional)
- FANCD2: Fanconi anemia (ORPHA:84, occasional)
- FANCE: Fanconi anemia (ORPHA:84, occasional)
- FANCF: Fanconi anemia (ORPHA:84, occasional)
- FANCG: Fanconi anemia (ORPHA:84, occasional)
- FANCI: Fanconi anemia (ORPHA:84, occasional)
- FANCL: Fanconi anemia (ORPHA:84, occasional)
- FANCM: Fanconi anemia (ORPHA:84, occasional)
- FAR1: fatty acyl-CoA reductase 1 deficiency (OMIM:616154, 1/3); Fatty acyl-CoA reductase 1 deficiency (ORPHA:438178, occasional)
- FARS2: Autosomal recessive spastic paraplegia type 77 (ORPHA:466722, occasional)
- FASTKD2: mitochondrial complex IV deficiency, nuclear type 1 (OMIM:220110)
- FASTKD5: (OMIM:621431, 1/1)
- FAT4: van Maldergem syndrome 2 (OMIM:615546)
- FBLN5: Autosomal dominant cutis laxa (ORPHA:90348, occasional)
- FBN1: Shprintzen-Goldberg syndrome (ORPHA:2462, frequent)
- FBXL3: intellectual disability, short stature, facial anomalies, and joint dislocations (OMIM:606220, 2/8)
- FBXL4: mitochondrial DNA depletion syndrome 13 (OMIM:615471, 5/66)
- FBXO28: Non-specific early-onset epileptic encephalopathy (ORPHA:442835, occasional)
- FDX2: mitochondrial myopathy, episodic, with optic atrophy and reversible leukoencephalopathy (OMIM:251900)
- FDXR: multiple mitochondrial dysfunctions syndrome 9B (OMIM:620887, 1/4)
- FEZF1: Kallmann syndrome (ORPHA:478, occasional)
- FGD1: Aarskog-Scott syndrome, X-linked (OMIM:305400, 9/16); Aarskog-Scott syndrome (ORPHA:915, frequent)
- FGF10: Lacrimoauriculodentodigital syndrome (ORPHA:2363, occasional)
- FGF12: Non-specific early-onset epileptic encephalopathy (ORPHA:442835, occasional)
- FGF17: Kallmann syndrome (ORPHA:478, occasional)
- FGF8: Kallmann syndrome (ORPHA:478, occasional)
- FGFR1 (fibroblast growth factor receptor 1): Hartsfield syndrome (ORPHA:2117, very frequent); Kallmann syndrome (ORPHA:478, occasional)
- FGFR2: Beare-Stevenson cutis gyrata syndrome (OMIM:123790, 1/1); Saethre-Chotzen syndrome (ORPHA:794, frequent); Lacrimoauriculodentodigital syndrome (ORPHA:2363, occasional); 4 more
- FGFR3: Muenke syndrome (ORPHA:53271, frequent); Saethre-Chotzen syndrome (ORPHA:794, frequent); Crouzon syndrome-acanthosis nigricans syndrome (ORPHA:93262, frequent); 2 more
- FGFRL1: Wolf-Hirschhorn syndrome (OMIM:194190, frequent)
- FHL1: X-linked Emery-Dreifuss muscular dystrophy (ORPHA:98863, occasional)
- FILIP1 (filamin A interacting protein 1): neuromuscular disorder, congenital, with dysmorphic facies (OMIM:620775, 2/2)
- FLI1: Jacobsen syndrome (ORPHA:2308, frequent)
- FLNA: cardiac valvular dysplasia, X-linked (OMIM:314400, very rare); terminal osseous dysplasia-pigmentary defects syndrome (OMIM:300244)
- FLRT3: Kallmann syndrome (ORPHA:478, occasional)
- FOXC1: Isolated aniridia (ORPHA:250923, occasional)
- FOXC2: Lymphedema-distichiasis syndrome (ORPHA:33001, frequent); lymphedema-distichiasis syndrome (OMIM:153400, 2/39)
- FOXG1: Non-specific early-onset epileptic encephalopathy (ORPHA:442835, occasional)
- FOXL2: blepharophimosis, ptosis, and epicanthus inversus syndrome (OMIM:110100, 9/9); Blepharophimosis-ptosis-epicanthus inversus syndrome plus (ORPHA:572333, very frequent)
- FOXP1: FOXP1 Syndrome (ORPHA:391372, frequent)
- FOXRED1: Isolated complex I deficiency (ORPHA:2609, very frequent)
- FUS: Frontotemporal dementia with motor neuron disease (ORPHA:275872, very rare)
- FZD2: Autosomal dominant Robinow syndrome (ORPHA:3107, occasional)
- FZR1: Non-specific early-onset epileptic encephalopathy (ORPHA:442835, occasional)
- GABBR2: Non-specific early-onset epileptic encephalopathy (ORPHA:442835, occasional)
- GABRA2: Non-specific early-onset epileptic encephalopathy (ORPHA:442835, occasional)
- GABRA5: Non-specific early-onset epileptic encephalopathy (ORPHA:442835, occasional)
- GABRB2: Non-specific early-onset epileptic encephalopathy (ORPHA:442835, occasional)
- GABRG2: Non-specific early-onset epileptic encephalopathy (ORPHA:442835, occasional)
- GATA1: Diamond-Blackfan anemia (ORPHA:124, very rare)
- GATA3: hypoparathyroidism-deafness-renal disease syndrome (OMIM:146255, 1/1)
- GBA1: Gaucher disease-ophthalmoplegia-cardiovascular calcification syndrome (ORPHA:2072, very rare)
- GFER: Congenital cataract-progressive muscular hypotonia-hearing loss-developmental delay syndrome (ORPHA:330054, frequent)
- GFPT1: congenital myasthenic syndrome 4C (OMIM:608931, 1/1); congenital myasthenic syndrome 12 (OMIM:610542); Congenital myasthenic syndrome with glycosylation defect (ORPHA:353327, occasional)
- GIPC1: oculopharyngodistal myopathy 2 (OMIM:618940, 12/12)
- GJC2: GJC2-related late-onset primary lymphedema (ORPHA:568051, very rare)
- GLE1: lethal arthrogryposis-anterior horn cell disease syndrome (OMIM:611890)
- GLI2: holoprosencephaly 9 (OMIM:610829, 1/4)
- GLI3: Pallister-Hall syndrome (ORPHA:672, frequent)
- GMPPA: alacrima, achalasia, and impaired intellectual development syndrome (OMIM:615510, 1/8)
- GMPPB: muscular dystrophy-dystroglycanopathy type B14 (OMIM:615351, 2/4); Congenital myasthenic syndrome with glycosylation defect (ORPHA:353327, occasional)
- GNAI3: Auriculocondylar syndrome (ORPHA:137888, occasional)
- GNPNAT1: rhizomelic dysplasia, Ain-Naz type (OMIM:619598, 1/6)
- GP1BB: 22q11.2 deletion syndrome (ORPHA:567, frequent)
- GPC4: Keipert syndrome (ORPHA:2662, frequent)
- GPRASP2: X-linked external auditory canal atresia-dilated internal auditory canal-facial dysmorphism syndrome (OMIM:301018, 3/4)
- GRIA3: X-linked intellectual disability due to GRIA3 mutations (ORPHA:364028, occasional)
- GRIN2D: Non-specific early-onset epileptic encephalopathy (ORPHA:442835, occasional)
- GRM1: Autosomal recessive congenital cerebellar ataxia due to MGLUR1 deficiency (ORPHA:324262, occasional); autosomal recessive spinocerebellar ataxia 13 (OMIM:614831, 3/10)
- GTPBP1: neurodevelopmental disorder with characteristic facial and ectodermal features and tetraparesis 1 (OMIM:620888, 2/2)
- GTPBP2: Jaberi-Elahi syndrome (OMIM:617988, 7/15)
- GUK1: mitochondrial DNA depletion syndrome-21 (OMIM:621071, 3/3)
- H4C3: Tessadori-van Haaften neurodevelopmental syndrome 1 (OMIM:619758, 1/3)
- HCN1: Non-specific early-onset epileptic encephalopathy (ORPHA:442835, occasional)
- HDAC8: Cornelia de Lange syndrome (ORPHA:199, frequent); Cornelia de Lange syndrome 5 (OMIM:300882, 2/5)
- HEATR3: Diamond-Blackfan anemia (ORPHA:124, very rare)
- HECW2: neurodevelopmental disorder with hypotonia, seizures, and absent language (OMIM:617268, 2/7)
- HESX1: Kallmann syndrome (ORPHA:478, occasional)
- HIRA (histone cell cycle regulator): 22q11.2 deletion syndrome (ORPHA:567, frequent)
- HK1: Charcot-Marie-Tooth disease type 4G (OMIM:605285, 1/21)
- HLA-B: Giant cell arteritis (ORPHA:397, occasional)
- HLA-DRB1 (major histocompatibility complex, class II, DR beta 1): Giant cell arteritis (ORPHA:397, occasional)
- HMBS: ENCEPHALOPATHY, PORPHYRIA-RELATED (OMIM:620704, 1/1)
- HMGB3: X-linked colobomatous microphthalmia-microcephaly-intellectual disability-short stature syndrome (OMIM:300915, 4/4)
- HNRNPA2B1: oculopharyngeal muscular dystrophy 2 (OMIM:620460, 11/11)
- HNRNPK: Au-Kline syndrome (OMIM:616580); Neurodevelopmental disorder-craniofacial dysmorphism-cardiac defect-skeletal anomalies syndrome due to a point mutation (ORPHA:453504, occasional); Neurodevelopmental disorder-craniofacial dysmorphism-cardiac defect-skeletal anomalies syndrome due to 9q21.3 microdeletion (ORPHA:352665, occasional)
